microRNA set: ARID1B
Species: Homo sapiens
Database: miEAA, TransmiR Transcription factors precursor

microRNAs (2):
- hsa-mir-10396a
- hsa-mir-3648-2
